GO term: siroheme biosynthetic process
Species: Arabidopsis thaliana
Database: Gene Ontology annotations
Description: The chemical reactions and pathways resulting in the formation of siroheme, a tetrahydroporphyrin with adjacent, reduced pyrrole rings.
Identifier: GO:0019354
Synonyms: sirohaem biosynthesis; sirohaem biosynthetic process; siroheme anabolism; siroheme biosynthesis; siroheme formation; siroheme synthesis
Parent terms: is a heme biosynthetic process
Aspect: biological process
Evidence codes: IBA biological aspect of ancestor; IDA direct assay; IEA electronic annotation

Genes annotated directly (2):
- SIRB (sirohydrochlorin ferrochelatase B): acts upstream of or within, IDA PMID:15545265 | involved in, IBA; IEA
- UPM1 (urophorphyrin methylase 1): acts upstream of or within, IDA PMID:9006913 | involved in, IEA; IBA
